Organism: Homo sapiens
Source: Harmonizome dataset Sanger Dependency Map Cancer Cell Line Proteomics
Set type: cell line
Association: gene-cell line associations by differential expression of genes across cell lines
Measurement: protein expression by mass spectrometry

Higher abundance (100):
- FHOD1 (formin homology 2 domain containing 1)
- ACSL5 (acyl-CoA synthetase long chain family member 5)
- TRBV7-6 (T cell receptor beta variable 7-6)
- CAMSAP2 (calmodulin regulated spectrin associated protein family member 2)
- MUC16 (mucin 16, cell surface associated)
- PAG1 (phosphoprotein membrane anchor with glycosphingolipid microdomains 1)
- RETSAT (retinol saturase)
- IGF2BP1 (insulin like growth factor 2 mRNA binding protein 1)
- ANLN (anillin, actin binding protein)
- SLC1A1 (solute carrier family 1 member 1)
- CNPY2 (canopy FGF signaling regulator 2)
- ACAT1 (acetyl-CoA acetyltransferase 1)
- GINS4 (GINS complex subunit 4)
- EML4 (EMAP like 4)
- AUH (AU RNA binding methylglutaconyl-CoA hydratase)
- PRDX3 (peroxiredoxin 3)
- TPD52L2 (TPD52 like 2)
- MTERF4 (mitochondrial transcription termination factor 4)
- NUB1 (negative regulator of ubiquitin like proteins 1)
- C8orf82 (chromosome 8 open reading frame 82)
- NDUFC2 (NADH:ubiquinone oxidoreductase subunit C2)
- MRPL20 (mitochondrial ribosomal protein L20)
- IRS1 (insulin receptor substrate 1)
- PPA2 (inorganic pyrophosphatase 2)
- GALNT3 (polypeptide N-acetylgalactosaminyltransferase 3)
- PRKAG1 (protein kinase AMP-activated non-catalytic subunit gamma 1)
- SLC30A1 (solute carrier family 30 member 1)
- CCAR1 (cell division cycle and apoptosis regulator 1)
- IL18 (interleukin 18)
- ALDH2 (aldehyde dehydrogenase 2 family member)
- CDC42BPA (CDC42 binding protein kinase alpha)
- CCNB2 (cyclin B2)
- PDHB (pyruvate dehydrogenase E1 subunit beta)
- PYGB (glycogen phosphorylase B)
- BCL10 (BCL10 immune signaling adaptor)
- POMT2 (protein O-mannosyltransferase 2)
- ANXA4 (annexin A4)
- TSFM (Ts translation elongation factor, mitochondrial)
- ALDH3A2 (aldehyde dehydrogenase 3 family member A2)
- PTP4A1 (protein tyrosine phosphatase 4A1)
- EPB41L1 (erythrocyte membrane protein band 4.1 like 1)
- FOXL2 (forkhead box L2)
- PIP4K2B (phosphatidylinositol-5-phosphate 4-kinase type 2 beta)
- ARRB1 (arrestin beta 1)
- DENND2A (DENN domain containing 2A)
- TCF20 (transcription factor 20)
- TCAF1 (TRPM8 channel associated factor 1)
- MTAP (methylthioadenosine phosphorylase)
- TTC4 (tetratricopeptide repeat domain 4)
- CS (citrate synthase)
- AMIGO2 (adhesion molecule with Ig like domain 2)
- LBR (lamin B receptor)
- CAPN5 (calpain 5)
- HSPA9 (heat shock protein family A (Hsp70) member 9)
- PRRC2B (proline rich coiled-coil 2B)
- MRPL52 (mitochondrial ribosomal protein L52)
- HSPD1 (heat shock protein family D (Hsp60) member 1)
- RER1 (retention in endoplasmic reticulum sorting receptor 1)
- ACBD5 (acyl-CoA binding domain containing 5)
- HSDL2 (hydroxysteroid dehydrogenase like 2)
- CENPF (centromere protein F)
- ACAD8 (acyl-CoA dehydrogenase family member 8)
- CD63 (CD63 molecule)
- SNAPC4 (small nuclear RNA activating complex polypeptide 4)
- SHMT2 (serine hydroxymethyltransferase 2)
- HOXB1 (homeobox B1)
- IGFBP1 (insulin like growth factor binding protein 1)
- LENG1 (leukocyte receptor cluster member 1)
- KIF23 (kinesin family member 23)
- LAMTOR5 (late endosomal/lysosomal adaptor, MAPK and MTOR activator 5)
- HMGA1 (high mobility group AT-hook 1)
- RIPK2 (receptor interacting serine/threonine kinase 2)
- DCP1A (decapping mRNA 1A)
- TSPAN3 (tetraspanin 3)
- HSD17B2 (hydroxysteroid 17-beta dehydrogenase 2)
- VCAN (versican)
- VDAC1 (voltage dependent anion channel 1)
- CYB5B (cytochrome b5 type B)
- CCDC137 (coiled-coil domain containing 137)
- OPLAH (5-oxoprolinase, ATP-hydrolysing)
- LGALS3 (galectin 3)
- GDA (guanine deaminase)
- HSPA1L (heat shock protein family A (Hsp70) member 1 like)
- SLK (STE20 like kinase)
- TACO1 (translational activator of cytochrome c oxidase I)
- DPY19L1 (dpy-19 like C-mannosyltransferase 1)
- PDXK (pyridoxal kinase)
- HSPE1 (heat shock protein family E (Hsp10) member 1)
- ALDH1L2 (aldehyde dehydrogenase 1 family member L2)
- PCYT1A (phosphate cytidylyltransferase 1A, choline)
- EBAG9 (estrogen receptor binding site associated antigen 9)
- RALB (RAS like proto-oncogene B)
- LRRFIP2 (LRR binding FLII interacting protein 2)
- PLCD3 (phospholipase C delta 3)
- FADD (Fas associated via death domain)
- CRYZ (crystallin zeta)
- NDUFAF2 (NADH:ubiquinone oxidoreductase complex assembly factor 2)
- HSPA12A (heat shock protein family A (Hsp70) member 12A)
- YWHAB (tyrosine 3-monooxygenase/tryptophan 5-monooxygenase activation protein beta)
- PTP4A2 (protein tyrosine phosphatase 4A2)

Lower abundance (98):
- CCDC93 (CCC complex scaffolding subunit CCDC93)
- NHLRC3 (NHL repeat containing 3)
- NFX1 (nuclear transcription factor, X-box binding 1)
- ZKSCAN1 (zinc finger with KRAB and SCAN domains 1)
- CFTR (CF transmembrane conductance regulator)
- MAD2L2 (mitotic arrest deficient 2 like 2)
- ZNF185 (zinc finger protein 185 with LIM domain)
- C3 (complement C3)
- RAB29 (RAB29, member RAS oncogene family)
- SLC35D3 (solute carrier family 35 member D3)
- NXF1 (nuclear RNA export factor 1)
- SMAP1 (small ArfGAP 1)
- TOP2A (DNA topoisomerase II alpha)
- FAM20B (FAM20B glycosaminoglycan xylosylkinase)
- ARIH2 (ariadne RBR E3 ubiquitin protein ligase 2)
- PTPRA (protein tyrosine phosphatase receptor type A)
- UBE2G2 (ubiquitin conjugating enzyme E2 G2)
- GPN1 (GPN-loop GTPase 1)
- ZWINT (ZW10 interacting kinetochore protein)
- ARFGEF1 (ARF guanine nucleotide exchange factor 1)
- DNMT1 (DNA methyltransferase 1)
- DDX56 (DEAD-box helicase 56)
- SRBD1 (S1 RNA binding domain 1)
- ELAC2 (elaC ribonuclease Z 2)
- LUZP1 (leucine zipper protein 1)
- INTS5 (integrator complex subunit 5)
- MED20 (mediator complex subunit 20)
- POP7 (POP7 ribonuclease P/MRP subunit)
- CCDC12 (coiled-coil domain containing 12)
- ATP2B3 (ATPase plasma membrane Ca2+ transporting 3)
- LSG1 (large 60S subunit nuclear export GTPase 1)
- PLXND1 (plexin D1)
- DPF2 (double PHD fingers 2)
- DHX36 (DEAH-box helicase 36)
- MTCL1 (microtubule crosslinking factor 1)
- ARHGEF6 (Rac/Cdc42 guanine nucleotide exchange factor 6)
- SMG6 (SMG6 nonsense mediated mRNA decay factor)
- UBE2E1 (ubiquitin conjugating enzyme E2 E1)
- ZNF281 (zinc finger protein 281)
- ARHGAP25 (Rho GTPase activating protein 25)
- NCOR1 (nuclear receptor corepressor 1)
- TSC22D4 (TSC22 domain family member 4)
- NUP37 (nucleoporin 37)
- XAB2 (XPA binding protein 2)
- EMID1 (EMI domain containing 1)
- TMEM238 (transmembrane protein 238)
- PPP4R2 (protein phosphatase 4 regulatory subunit 2)
- FASTKD1 (FASTK mitochondrial RNA regulator 1)
- NUP188 (nucleoporin 188)
- NOCT (nocturnin)
- GOLGA7 (golgin A7)
- SMARCA2 (SWI/SNF related BAF chromatin remodeling complex subunit ATPase 2)
- NUDCD3 (NudC domain containing 3)
- CLPTM1L (CLPTM1 like)
- GEMIN4 (gem nuclear organelle associated protein 4)
- PINX1 (PIN2 (TERF1) interacting telomerase inhibitor 1)
- SRFBP1 (serum response factor binding protein 1)
- DPCD (deleted in primary ciliary dyskinesia homolog (mouse))
- RBBP6 (RB binding protein 6, ubiquitin ligase)
- UBE2L6 (ubiquitin conjugating enzyme E2 L6)
- SLFN5 (schlafen family member 5)
- SMARCA4 (SWI/SNF related BAF chromatin remodeling complex subunit ATPase 4)
- PITPNA (phosphatidylinositol transfer protein alpha)
- ABCB7 (ATP binding cassette subfamily B member 7)
- DYNC2H1 (dynein cytoplasmic 2 heavy chain 1)
- HDAC2 (histone deacetylase 2)
- XRN1 (5'-3' exoribonuclease 1)
- CRYZL1 (crystallin zeta like 1)
- ARHGEF34P (Rho guanine nucleotide exchange factor 34, pseudogene)
- ZFP91 (ZFP91 zinc finger protein, atypical E3 ubiquitin ligase)
- FBXO7 (F-box protein 7)
- RBMX2 (RNA binding motif protein X-linked 2)
- STARD7 (StAR related lipid transfer domain containing 7)
- ZC3H18 (zinc finger CCCH-type containing 18)
- GPSM1 (G protein signaling modulator 1)
- CBLL1 (Cbl proto-oncogene like 1)
- MAP1A (microtubule associated protein 1A)
- TBC1D20 (TBC1 domain family member 20)
- EHMT1 (euchromatic histone lysine methyltransferase 1)
- SMARCB1 (SWI/SNF related BAF chromatin remodeling complex subunit B1)
- MGME1 (mitochondrial genome maintenance exonuclease 1)
- ARID1B (AT-rich interaction domain 1B)
- GATAD2A (GATA zinc finger domain containing 2A)
- MED25 (mediator complex subunit 25)
- DNAJC21 (DnaJ heat shock protein family (Hsp40) member C21)
- CCNA2 (cyclin A2)
- NCKIPSD (NCK interacting protein with SH3 domain)
- PPAN (peter pan homolog)
- PPP1R13L (protein phosphatase 1 regulatory subunit 13 like)
- LOC105375484 (uncharacterized LOC105375484)
- KPNA2 (karyopherin subunit alpha 2)
- GID8 (GID complex subunit 8 homolog)
- UNC119B (unc-119 lipid binding chaperone B)
- TWSG1 (twisted gastrulation BMP signaling modulator 1)
- MVB12A (multivesicular body subunit 12A)
- GRK6 (G protein-coupled receptor kinase 6)
- ARID2 (AT-rich interaction domain 2)
- ATAD2 (ATPase family AAA domain containing 2)

Gene list: SUIT-2
cell line derived from Pancreatic Carcinoma Metastasis (Cell Model Passports, SIDM00371)
Link: https://cellmodelpassports.sanger.ac.uk/passports/SIDM00371
